Gene set: CH157MN
Species: Homo sapiens
Database: Harmonizome dataset CCLE Cell Line Gene CNV Profiles
Description: cell line derived from central nervous system (Cancer Cell Line Encyclopedia)
Set type: cell line
Association: gene-cell line associations by copy number variation of gene across cell lines
Measurement: copy number variation by microarray

High copy number (77):
- SNORA11 (small nucleolar RNA, H/ACA box 11)
- PFKFB1 (6-phosphofructo-2-kinase/fructose-2,6-biphosphatase 1)
- ITIH6 (inter-alpha-trypsin inhibitor heavy chain family member 6)
- ARPP21 (cAMP regulated phosphoprotein 21)
- FAM120C (family with sequence similarity 120 member C)
- MAGED2 (MAGE family member D2)
- TRO (trophinin)
- FGD1 (FYVE, RhoGEF and PH domain containing 1)
- GNL3L (G protein nucleolar 3 like)
- WNK3 (WNK lysine deficient protein kinase 3)
- PHF8 (PHD finger protein 8)
- TSR2 (TSR2 ribosome maturation factor)
- TFRC (transferrin receptor)
- FXR2 (FMR1 autosomal homolog 2)
- APEX2 (apurinic/apyrimidinic endodeoxyribonuclease 2)
- ALAS2 (5'-aminolevulinate synthase 2)
- SHBG (sex hormone binding globulin)
- SAT2 (spermidine/spermine N1-acetyltransferase family member 2)
- CTTNBP2NL (CTTNBP2 N-terminal like)
- ITPKB (inositol-trisphosphate 3-kinase B)
- MIR4742 (microRNA 4742)
- CNIH3 (cornichon family AMPA receptor auxiliary protein 3)
- FBXO28 (F-box protein 28)
- TP53BP2 (tumor protein p53 binding protein 2)
- LEFTY2 (left-right determination factor 2)
- SDE2 (spliceosome associated SDE2)
- LBR (lamin B receptor)
- CNIH4 (cornichon family member 4)
- WDR26 (WD repeat domain 26)
- MIR320B2 (microRNA 320b-2)
- CCDC185 (coiled-coil domain containing 185)
- TLR5 (toll like receptor 5)
- SUSD4 (sushi domain containing 4)
- TMEM63A (transmembrane protein 63A)
- DEGS1 (delta 4-desaturase, sphingolipid 1)
- PDE4DIP (phosphodiesterase 4D interacting protein)
- CAPN8 (calpain 8)
- SRP9 (signal recognition particle 9)
- PYCR2 (pyrroline-5-carboxylate reductase 2)
- LEFTY1 (left-right determination factor 1)
- NVL (nuclear VCP like)
- MCTP1 (multiple C2 and transmembrane domain containing 1)
- CAPN2 (calpain 2)
- TAF1A (TATA-box binding protein associated factor, RNA polymerase I subunit A)
- HHIPL2 (HHIP like 2)
- ENAH (ENAH actin regulator)
- POU6F2 (POU class 6 homeobox 2)
- DNAH14 (dynein axonemal heavy chain 14)
- FAM177B (family with sequence similarity 177 member B)
- AIDA (axin interactor, dorsalization associated)
- MIA3 (MIA SH3 domain ER export factor 3)
- BROX (BRO1 domain and CAAX motif containing)
- TPTE (transmembrane phosphatase with tensin homology)
- MIR548M (microRNA 548m)
- TAF9B (TATA-box binding protein associated factor 9b)
- GPR174 (G protein-coupled receptor 174)
- P2RY10 (P2Y receptor family member 10)
- MIR4328 (microRNA 4328)
- ITM2A (integral membrane protein 2A)
- TBX22 (T-box transcription factor 22)
- CYSLTR1 (cysteinyl leukotriene receptor 1)
- LPAR4 (lysophosphatidic acid receptor 4)
- RTL3 (retrotransposon Gag like 3)
- TENT5D (terminal nucleotidyltransferase 5D)
- STUM (stum, mechanosensory transduction mediator homolog)
- PARP1 (poly(ADP-ribose) polymerase 1)
- PGK1 (phosphoglycerate kinase 1)
- RAB3C (RAB3C, member RAS oncogene family)
- EPHX1 (epoxide hydrolase 1)
- SH3BGRL (SH3 domain binding glutamate rich protein like)
- HMGN5 (high mobility group nucleosome binding domain 5)
- ATP7A (ATPase copper transporting alpha)
- PGAM4 (phosphoglycerate mutase family member 4)
- COX7B (cytochrome c oxidase subunit 7B)
- MAGT1 (magnesium transporter 1)
- BRWD3 (bromodomain and WD repeat domain containing 3)
- ATRX (ATRX chromatin remodeler)

Low copy number (467):
JAKMIP2-AS1, C5orf47, ZNF518A, THAP7-AS1, GASK1A, TIMELESS, THAP7, NSG2, LHFPL2, LZTR1, SPATS2L, DCHS2, VSIG10, SLC16A9, EFCAB5, TRIP13, HIVEP3, EFCAB11, WDR72, ZFHX3, CHFR, KREMEN1, TBATA, EIF4ENIF1, RPL34-DT,
LOC653513, PFN1P2, NBPF9, PRKCA, SERINC5, CRPPA, ADAMTS17, DNAH7, RAB4A, SPHAR, CCSAP, INSC, ZNF365, CC2D2B, ENTPD1-AS1, LINC01347, CHEK2P2, MAMDC2, DHRS4, LINC01341, HNRNPU, BCAS1, AUTS2, VN1R5, MIR3916,
ZNF669, LINC02897, ZBTB18, ZNF496, GCSAML-AS1, OR2C3, OR2W5, OR2B11, AHCTF1, ADSS2, FBXL7, MIR4677, RBM34, MIR4753, LINC01132, COX20, RHOU, GALNT13, ZNF695, COA6, ZNF670, ZNF124, NLRP3, OR2AK2, OR2W3,
OR2L8, OR2T8, OR2M1P, OR13G1, OR2G3, GCSAML, OR2G2, OR6F1, SCCPDH, SPMIP3, LINC01354, IRF2BP2, DESI2, MIR1537, B3GALNT2, OR2M5, LOC255654, GGPS1, TBCE, ARID4B, MIR4671, ZNF670-ZNF695, OR14A16, OR2L2, OR11L1,
OR2L1P, OR2L5, DRC8, OR1C1, NID1, LYST, ERO1B, LINC00184, GNG4, TFB2M, CNST, PDHA1, MAP7D2, MIR23C, EIF1AX, SCARNA9L, RPS6KA3, LOC285074, TYW1, SMARCB1, EXO1, LOC339529, OR2G6, OR14I1, MAP1LC3C,
LGALS8-AS1, HEATR1, PHKA2-AS1, PHKA2, OR2L3, TRIM58, EDARADD, LYPD8, LOC729609, CNKSR2, PHEX-AS1, KLHL34, YY2, MBTPS2, SMPX, CBLL2, CHML, FANCB, MOSPD2, VCF2, PAGE2, PAGE5, USP51, MIR4536-1, FOXR2,
MAGEH1, PAGE3, CEP170, TXLNG, RBBP7, LGALS8, BEND2, SCML1, OR2T1, CDKL5, RS1, LINC01203, GEMIN8, ZRSR2, INE2, CA5B, FH, OPN3, LINC01139, OR2T33, OR2T12, ZFX, ZFX-AS1, SUPT20HL2, EIF2S3,
CXorf58, SAT1, SUPT20HL1, OR2M3, OR2M4, OR2M2, GOLGA6L6, GOLGA8CP, CATSPERE, RPS7P5, PRDX4, SCARNA23, ARX, PGBD2, BCLAF3, SMS, PHEX, FAM9C, MAP3K21, KCNK1, MIR4427, PAGE2B, TARBP1, RRAGB, GS1-600G8.3,
ATXN3L, S100G, MIR548AX, MTR, OR2T6, OR14C36, OR2M7, TRAPPC2, RAB9A, EGFL6, BMX, CA5BP1, AP1S2, KMO, GREM2, TASL, DDX53, APOO, KLHL15, PTCHD1, NBEAP1, TMSB4X, LINC01193, SDCCAG8, KLF8,
MTRNR2L10, SYAP1, MIR4768, RAI2, SCML2, PPEF1, OR2T4, TCEANC, OFD1, GLRA2, ACE2, CLTRN, GRPR, TLR7, PPP4R3C, MAGEB6, TAB3, GK, FTHL17, LOC646214, RBM10, NDUFB11, CDK16, UBA1, USP11,
INE1, REPS2, NHS, ZNF672, ZNF692, VEGFD, PIGA, ASB11, DCAF8L1, MAGEB10, VENTXP1, MAGEB18, HCCS, MSL3, POLA1, ZXDB, HERC2P3, SNORA11C, ARAF, CFP, SSX5, MIR3124, CTPS2, MIR3123, NR0B1,
GALNT15, MAGEB2, MAGEB4, MAGEB1, MAGEB3, AMELX, HUWE1, MIRLET7F2, HSD17B10, RIBC1, SMC1A, MIR98, SPIN2A, ZXDA, MARCHF8, LINC01545, RGN, ZNF157, MIR222, MIR221, JADE3, MIR4769, TIMP1, SYN1, ZNF41,
ELK1, ZNF182, SSX3, SLC38A5, FTSJ1, PORCN, EBP, MAGED1, GSPT2, TSPYL2, GPR173, CXADRP2, GPM6B, PDK3, ZP4, DCAF8L2, ACOT9, SCN3B, UBQLN2, H2AP, UXT-AS1, CXXC1P1, ZNF674-AS1, RP2, UXT,
ZNF674, GAGE12J, GAGE4, GAGE2D, GAGE2C, GAGE2B, GAGE2E, GAGE12F, GAGE12I, GAGE7, GAGE5, PPP1R3F, FOXP3, GAGE13, GAGE2A, GAGE8, GAGE12E, GAGE12C, GAGE12B, GAGE12G, CACNA1F, GAGE12D, WDR13, GAGE12H, GAGE1,
RBM3, GAGE6, TBC1D25, CCDC22, SSX7, SPANXN5, XAGE5, XAGE3, CD99, CD99P1, LINC00102, GBP3, FAM47B, SH3BP5L, WDR64, LOC100130331, XK, DYNLT3, KDM5C, SPIN2B, SH3KBP1, SLC35F3, CYBB, CHST7, GATA1,
PRICKLE3, SLC35A2, SUV39H1, PIM2, GPKOW, WDR45, PQBP1, PCSK1N, GLOD5, SYP, CCNB3, WAS, PLP2, MAGIX, ERAS, SSX1, TIMM17B, SSX8P, ZBED1, DHRSX, CHRM3, MAGEB16, ADGRG2, SNORA14B, TOMM20,
FAM47C, GPR137B, IQSEC2, SPIN3, UQCRBP1, ZNF81, KRABD4, KCND1, MIR502, MIR500B, MIR660, GRIPAP1, OTUD5, MIR500A, MIR188, AKAP4, HDAC6, MIR501, TFE3, PRAF2, MIR532, DGKK, MIR362, CCDC120, BMP15,
NUDT11, ASMT, AKAP17A, PLCXD1, GTPBP6, LINC00685, PPP2R3B, P2RY8, ASMTL, ASMTL-AS1, MIR3690, SLC25A6, CRLF2, CSF2RA, IL3RA, TMEM47, FAM9B, FAM9A, PRRG1, FAAH2, MAP3K15, ASB9, VCX3B, FUNDC1, NDP,
SLC9A7, NUDT10, VCX3A, ARSH, CFAP47, PPP1R2C, DIPK2B, PAGE1, USP27X, PAGE4, USP27X-DT, SHOX, MIR4770, ARSD, ARSL, LOC100288814, RPGR
